pyrroline-2-carboxylate reductase activity
Pseudomonas aeruginosa PAO1, Gene Ontology annotations

Catalysis of the reaction: L-proline + NAD(P)+ = 1-pyrroline-2-carboxylate + NAD(P)H + H+.

Identifier: GO:0050241
Parent terms: is a oxidoreductase activity, acting on the CH-NH group of donors, NAD or NADP as acceptor
Aspect: molecular function
Evidence codes: IDA direct assay; IEA electronic annotation

Genes annotated directly (1):
- PA1252 (bifunctional Delta(1)-pyrroline-2-carboxylate/Delta(1)-piperideine-2-carboxylate reductase): enables, IDA PMID:24649405; IDA PMID:24980702; IDA PMID:27929065; IEA
